# glutamate signaling pathway

Organism: Homo sapiens
Source: Rat Genome Database Pathway Ontology annotations
Evidence codes: IEA electronic annotation

Glutamate signaling via the ionotropic AMPA or NMDA and several metabotropic receptors plays important roles in the modulation of synaptic plasticity, long term depression or potentiation, and in learning and memory.

Genes annotated directly: IEA from KEGG (125):
GNB5 SHANK3 PPP3CB MAPK3 MAPK1 GNG5 PLA2G1B PLD1 PRKCB JMJD7-PLA2G4B PLD2 GRM8 GRM2 SHANK2 ADCY2 ADCY1 PLA2G6 GNG2 SLC1A1 PLA2G10 PLA2G2C PLA2G5 GNG7 PRKACG PPP3R2
PLA2G2D PLA2G3 ITPR2 ITPR1 GRM1 SLC17A8 GRIA3 GNAI1 GNG13 PLA2G12A GRIK5 PPP3CA ADCY5 GNG8 PRKCG GNAO1 PPP3R1 GRIK2 GRM6 HOMER3 SLC17A6 GRM3 PRKACB GRIK4 PRKACA
DLG4 ADCY6 GRIN2A SLC1A6 ADCY7 ITPR3 ADCY4 GNB3 PLA2G4A GLS2 SHANK1 GRK2 GNGT1 PLA2G2E PLCB1 HOMER2 GLUL GRIN3A ADCY3 GNG11 ADCY9 ADCY8 GRIN3B GNAQ SLC1A3
GNB4 SLC17A7 GNAS GRM5 PLCB2 GNGT2 PPP3CC GNG10 GNB1 GRIK1 GRM7 PLA2G4E GRIN1 GNAI2 PRKCA GRIA4 TRPC1 HOMER1 PLA2G4B GNB2 SLC1A2 GRK3 SLC38A2 CHP2 PLA2G2A
GNAI3 PLA2G2F GNG3 GRIK3 SLC38A3 GRIN2D SLC1A7 PLCB3 GRIA2 KCNJ3 GNG12 PLCB4 GLS GRIN2C GRM4 CACNA1D CACNA1C SLC38A1 PRKX GRIA1 GNG4 PLA2G12B CACNA1A GRIN2B DLGAP1

Identifier: PW:0000844
Parent terms: is a excitatory synaptic transmission pathway
